Organism: Mus musculus
Source: Enrichr library MGI Mammalian Phenotype Level 4 2024
Set type: genes associated with a phenotype
Resource: http://www.informatics.jax.org/

Genes (10):
Acta1, Bmal1, Trim32, Mtm1, Gars1, Nmnat2, Lepr, Chrne, Bckdk, Klhl31

Gene list: Decreased Muscle Weight MP:0004232
